# Interleukin 1 Receptor Antagonist Measurement

Organism: Homo sapiens
Source: DisGeNET, all sources
Class: Laboratory Procedure

Score 0.1 to 0.3 (6):
DNAH11, SPAG16, MEGF11, IL38, KANK4, SLC26A11

UMLS: C3812686
